Organism: Homo sapiens
Source: ChEA3 tissue library, colon
Content: genes co-expressed with the factor in samples of this tissue

Co-expressed genes (300):
HIVEP1, BACH1, HIVEP2, NCOA3, DENND4A, SFMBT2, AFF4, PRDM1, PPP1R15B, NR4A2, JMJD1C, KLF3P1, MTCYBP3, GPRIN3, ZEB2, NR4A3, HIPK1, ZNF331, GPR183, RPS3P2, ARL5B, TNKS2, NFKB1, EDEM1, CCL3L1,
NONOP2, FOSL2, PIKFYVE, QRSL1P3, EGR2, RP11-254B13.4, CD80, RP11-34E5.4, ATXN7, DOCK10, TET2, RP11-277I20.3, RP11-571F15.2, RC3H1, AC010733.5, IL1B, VPS13C, TNFAIP3, ETV6, ZSWIM6, PTGS2, PSMD8P1, MYCBP2, SERPINB9, FOXO3,
NAP1L4P1, NIPBL, RASGEF1B, ASTL, FNDC3A, OR52J1P, CCDC88A, ITPR2, CD83, SKIL, NANOGP4, ZFYVE16, UTRN, CLEC4F, SCN4B, INO80D, MAP3K2, DISC1, EIF4EP1, RP11-272L13.4, C17orf107, ATF7IP, RPS26P21, GRK3, PFKFB3,
CCSER2, PLAUR, LDLRAD4, PHACTR1, FCER1A, WNK1, CAP2P1, MARK2P8, CH17-8C20.5, AKAP13, RP2, CIITA, RP11-674I16.1, SEC24A, FOXN2, ELK4, BRWD3, GCNT1P3, TUT7, ABCA1, EEIG2, KDM6B, KDM6A, ZNF267, EP300,
OLR1, EPG5, RP11-925D8.3, CHD1, SLED1, HERC1, RPL32P1, MPEG1, XRN1, KLF7, RP11-575G13.2, NLRP3, DSE, ZNF415P1, AKAP11, OTULIN, RP11-12A2.1, MRPL37P1, HLA-DRA, RPS16P5, ZBED6, TP53BP2, KMT2C, CPEB4, SIPA1L1,
STK17B, HIF1A, MED13, DICER1, PNRC1, ATP11B, RP11-16E23.4, RP11-470B22.1, MTCYBP23, SETX, ETV3, RB1CC1, RP11-10L12.2, BRAF, GCNT7, CTTNBP2, OR2T7, LRRFIP1, ITSN2, TIPARP, C9orf72, RAB3GAP2, ARID5B, ATP13A3, MTRNR2L6,
RP5-1041C10.3, RP11-311B14.1, GPCPD1, LATS1, RP11-638I2.10, ZNF460, BRD10, SUCO, AGFG1, NCOA2, HTR1DP1, DNAJC19P5, C5orf58, CCL3L3, NOTCH2NLA, HELZ, FCF1P5, MTND5P32, FLT3, TDRD6, LIPN, FNIP2, KCTD9P1, SETD2, RASA1,
OR5B21, NUFIP2, HLA-DOA, DAPK1, FPR3, IRAK2, CCL22, NFKBIZ, FCGR2C, LYST, WDFY3, DMXL1, MTCO1P1, KRTAP4-2, KLHL6, NFKBIA, UGCG, TBC1D9, RP11-404O13.4, CEMIP2, MACF1, MTRNR2L11, MAP3K5, DUSP10, RGS17P1,
NR3C1, RPS2P44, PIK3C2A, ATP2B1, RANBP2, PRDM2, PTBP3, N4BP2, UBE2CP1, ASH1L, RP13-228J13.8, CEP350, NF1, OCLM, CAMK1G, HLA-DQB1, EGR3, CHD9, PICALM, KDM5A, HIVEP3, CHD2, ZFC3H1, SPRED1, UVRAG,
TMF1, TRPC5, RP11-170L3.4, CTD-2339M3.1, RAB22A, LY75, RP11-274B21.1, TMPPE, WASHC4, BOD1L1, SGK1, REL, HLA-DMA, BLTP3B, ADA2, PBRM1, AC124914.3, TENT4B, SLC8A1, CCSER1, SPATA31G1, SH2B3, ERBIN, ERN1, MAP3K1,
RP11-792A8.3, PLXDC2, MBNL2, KCTD20, ZBTB38, PIGA, ZFP36, RFX7, NCOA7, FBXW7, HLA-DPB1, JMY, USP24, WDR26, OTUD4, RP11-1109M24.13, LRCH1, RP11-507K12.1, GSK3B, TRIP12, HLA-DRB9, ABHD2, BHLHE40, ANKRD12, PELI1,
TSC22D2, SPDYE21, KAT6A, ELL2, SERINC3, HLA-DPA1, PRMT9, EDDM3CP, SERINC1, CREB3L2, TASOR, CREM, ITPR1, RNF19A, ICAM1, ANKRD28, ROCK2, CD46, PLA2G7, PTP4A2, PDZD8, EMILIN2, CXCR4, LCOR, CCL3

Transcription factor: AHR (aryl hydrocarbon receptor)
